Organism: Homo sapiens
Source: Enrichr library Rummagene signatures
Set type: gene sets mined from supplementary tables of open-access papers
Resource: https://rummagene.com/

Labelled down (102):
AARSD1, ADAMTS3, ADORA1, ALKBH4, APOBEC3B, APOBEC3D, APOBEC3F, APOBEC3G, APOBEC3H, ARHGAP6, ARHGEF40, ASCL1, BATF3, BBS2, BCL2L1, BIRC8, CC2D2A, CCL2, CDK5RAP2, CEP41, CHAF1A, CMPK2, CUL7, DCLK2, DDX60,
DNALI1, DTX3L, ERAL1, ERCC1, EVA1C, EXOC7, FBLIM1, FBXL19, FBXO6, FCRLB, FIBIN, FLT3LG, FOXM1, GAS7, GRAMD1B, HECTD2, HEPACAM, HIP1, HNMT, HUNK, KCNH2, KCNJ16, KCTD15, KDM2B, KIFC3,
KLHDC8A, KLHDC9, KLHL3, KREMEN1, LCTL, LRSAM1, MACF1, MCHR1, MICALL1, MMACHC, MPPED2, MTIF2, MVB12B, NKX2-2, NREP, OAS3, PDGFC, PHF19, PICK1, PKM, PLCD4, PPARGC1A, PPP1R11, PTCHD4, PTGES3L-AARSD1,
RCC1L, RNF180, SBNO2, SCN4B, SERPINB6, SHISA5, SHROOM3, SIX5, SMIM11, SMIM20, SORBS3, SPRED3, SVIL, SYNGR1, TAGLN3, TGFB2, TMEM17, TNS1, TRIM47, TRIP6, UTP14A, UTP14C, VXN, XIAP, ZC3H4,
ZFP64, ZNF532

Gene set: PMC6872649-41419 2019 2120 MOESM6 ESM.xlsx-sensitive Table Down 100-Gene Name
Study: PMC6872649
